# craniosynostosis 7

Organism: Drosophila melanogaster
Source: Alliance of Genome Resources disease annotations
Evidence codes: IEA electronic annotation

A craniosynostosis characterized by skull deformity and the inability of the skull's growth to keep up with the developing brain that has material basis in a weakly penetrant heterozygous mutation in the SMAD6 gene on chromosome 15q22, typically with the risk allele of a common variant near the BMP2 gene on chromosome 20p12, resulting in potential intracranial pressure elevation.

Associated genes (1):
- Dad (Daughters against dpp): implicated via orthology, IEA based on SMAD6 (Hsa)

Identifier: DOID:0060912
Synonyms: craniosynostosis 7, digenic; CRS7; CRS7, DIGENIC
Parent terms: is a digenic disease; is a craniosynostosis
